# IL7 signaling

Organism: Homo sapiens
Source: Harmonizome dataset WikiPathways Pathways 2024
Set type: pathway
Association: protein-pathway associations from curated pathways
Measurement: association by literature curation

Genes (20):
AKT1, BAD, FYN, GSK3B, IL2RG, IL7, IL7R, JAK1, JAK3, MAP2K1, MAP2K2, MAPK1, MAPK3, PIK3R1, PIK3R2, PTK2B, STAT1, STAT3, STAT5A, STAT5B

Link: https://www.wikipathways.org/pathways/WP205.html
